Organism: Drosophila melanogaster
Source: Alliance of Genome Resources curated wild-type expression

Genes expressed here (1):
- dve (defective proventriculus): (embryonic stage 16, immunohistochemistry) PMID:9732270; (embryonic stage 16, RNA in situ) PMID:10349623

Further genes annotated to more specific terms (2):
Cyp4aa1, odd

Structure: proventriculus outer layer
The outer layer of the proventriculus, produced from the anterior projection of the endodermal midgut which grows over the esophagus. It can be divided into 2 zones, with the anterior region being formed by columnar cells and the posterior region by cuboidal cells. It is covered by a loose network of muscle fibers.
Identifier: FBbt:00005755
Synonyms: outer wall of the cardia
Parent terms: is a gut epithelial section; part of proventriculus; part of midgut epithelium
Child terms with annotated genes: embryonic/larval proventriculus outer layer (2)
